Organism: Saccharomyces cerevisiae S288C
Source: Alliance of Genome Resources disease annotations
Evidence codes: IEA electronic annotation

Associated genes (1):
- CCC2 (Cu(2+)-transporting P-type ATPase CCC2): implicated via orthology, IEA based on ATP7A (Hsa)

Further genes annotated to more specific terms (8):
- BIM1 (microtubule-binding protein BIM1)
- PRO2 (glutamate-5-semialdehyde dehydrogenase)
- PRO3 (pyrroline-5-carboxylate reductase)
- STV1 (H(+)-transporting V0 sector ATPase subunit a)
- TUB2 (beta-tubulin)
- VMA1 (H(+)-transporting V1 sector ATPase subunit A)
- VMA4 (H(+)-transporting V1 sector ATPase subunit E)
- VPH1 (H(+)-transporting V0 sector ATPase subunit a)

Disease: cutis laxa
A skin disease characterized by loose, hanging, wrinkled skin lacking in elasticity.
Identifier: DOID:3144
Synonyms: dermatolysis; dermatomegaly; loose skin
Parent terms: is a connective tissue disease; is a Genetic Skin Diseases
Child terms with annotated genes: autosomal dominant cutis laxa (1); occipital horn syndrome (1); wrinkly skin syndrome (2); multiple benign circumferential skin creases on limbs (2); Autosomal Recessive Cutis Laxa (6)
